FIZ1 human tf ARCHS4 coexpression
Homo sapiens, Enrichr library ARCHS4 TFs Coexp

Set type: genes whose expression correlates most with the named gene across public RNA-seq samples
Resource: http://amp.pharm.mssm.edu/archs4

Genes (299):
RNPEPL1, RAB5C, HIRA, PPAN-P2RY11, CSNK1G2, BOP1, PIP5K1C, CENPB, CTDNEP1, CLCN7, XAB2, UBTF, CLUH, CCAR2, SBNO2, SEPTIN9, STRN4, DENND4B, TGFB1, CHMP4B, TAF1C, RABL6, AP3D1, CRTC2, CNOT3,
GGA3, SIN3B, MINK1, PES1, SBF1, DNAJC5, GATAD2A, TNK2, CREBZF, BRD2, TESK1, NUCB1, MEPCE, PRR12, SYNGAP1, KLC2, SEC16A, MAP7D1, MAFK, PRR14, NEURL4, POM121, CPSF1, SMG5, USP19,
GLYR1, RPL28, TFE3, HNRNPUL2, FBXL19, PBX2, SLC2A4RG, GNB2, MOGS, SREBF1, TNRC18, UPF1, REXO1, TBC1D9B, PKN1, PGAP6, GCN1, GTPBP6, USF2, SF3A2, TELO2, DGKZ, RP11-2C24.9, BCL9L, UBALD1,
TMEM259, FUS, HSF1, PPP6R1, TAF15, ELK1, TNPO2, ULK1, SART1, AGAP3, APH1A, U2AF2, GIT1, CCDC97, SRCAP, MED15, NDOR1, MARK2, PTPA, MGAT4B, PLEKHM2, DNAJB2, INTS1, SH3GLB2, DYNLL2,
FBXW5, INF2, SRRM2, CSK, MAP3K11, RAB11FIP3, IMPDH1, SENP3, NOP9, HNRNPUL1, REPIN1, KDELR1, ZBTB7B, ARHGDIA, EMD, LMF2, PRKACA, WIZ, CORO1B, FZR1, SRRT, DCAF15, CAMTA2, CIZ1, ARFGAP1,
GNAI2, NAPA, DNM2, MAPK8IP3, SUPT6H, NCOR2, ATP13A1, LDB1, PPP1R12C, BSG, TLE5, PRRC2A, IRAK1, CLPTM1, TAOK2, MTA2, CHERP, HNRNPA3P13, TMEM94, ZBTB12, ZNF768, CARM1, DVL1, SRF, PPP1R9B,
TRIM28, PITPNM1, ZNF787, TRIM8, MIDN, CTDSP1, RAVER1, CAPN15, YKT6, PRKCSH, AKT1S1, MAP2K7, WDTC1, KLHL17, PIEZO1, HCFC1, SMARCD1, ZC3H7B, TCF3, ATN1, PTGES2, EIF3B, PTPN23, LRFN4, DPP7,
GAK, TMEM250, ZNF777, ANKRD52, MBD3, SH3BP5L, SUPT5H, SELENOO, TAB1, TRMT61A, RNF31, SPINDOC, ZNF524, ZNF282, SREBF2, MTA1, DVL3, AKT1, FBRS, ATAD3A, ARHGEF2, ACIN1, GSK3A, ATXN2L, RUSF1,
RPS6KA4, MEN1, POLRMT, DUS1L, ZMIZ2, INPPL1, BTBD2, ZNF865, AXIN1, IRF2BP1, RP11-958N24.1, HDAC10, GRK2, OGFR, SNAPC4, KLF16, PTBP1, FBRSL1, ATXN7L3, ACAP3, AKT2, POM121C, SH2B1, SMARCD2, CDC37,
MAZ, NELFB, ERF, EDC4, SCRIB, ILF3, PDAP1, EIF4G1, SZRD1, ZNF598, STK40, RAB35, HDGF, LENG8, PYGO2, SETD1A, HNRNPL, INO80E, MEF2D, RELA, PCNX3, BAX, TSPAN17, PNPLA6, CAPNS1,
SDF4, DAZAP1, GNB1, SMPD4, MLLT1, SLC4A2, TRAF7, UBE2M, SYMPK, EGLN2, TMEM184B, EPN1, GRINA, NACC1, CPSF7, RAB1B, FOXP4, ZFAND3, SNRNP70, WDR81, KIFC2, LZTS2, PTOV1, MED25, RNF40,
PKD1P1, EML3, KDM5C, FASTK, CLASRP, BAG6, ZNF316, CIC, DOT1L, SKI, ZNF646, MLLT6, MAP2K2, PRPF19, MAPKAPK2, PSMD3, STK11, SF1, KHSRP, KMT2B, MBD6, ANAPC2, STUB1, ZDHHC8
